# regulation of actin filament polymerization (GO:0030833)

Organism: Drosophila melanogaster
Source: FlyEnrichr library GO Biological Process 2018
Set type: genes annotated to a Gene Ontology biological process

Genes (39):
gek, Nup98-96, ssh, cpa, Atx2, DAAM, WASp, aru, RhoBTB, svr, RhoU, Whamy, IRSp53, Btk, Arpc5, Ssrp, PsGEF, Rack1, shi, sals, conu, flr, dia, nwk, Mtl,
Cdc42, Kank, spoon, SCAR, Vrp1, GMF, LamC, dco, Cip4, chinmo, mwh, RhoGAP92B, twf, Lam
